Organism: Mus musculus
Source: Gene Ontology annotations
Aspect: biological process
Evidence codes: IEA electronic annotation; IEP expression pattern; IMP mutant phenotype

Genes annotated directly (4):
- Acta2 (actin alpha 2, smooth muscle, aorta): involved in, IEA
- Foxc2 (forkhead box C2): acts upstream of or within, IMP (occurs in glomerular tuft; results in development of mesangial cell) PMID:16498405
- Gpr4 (G protein-coupled receptor 4): acts upstream of or within, IMP PMID:17145776
- Notch1 (notch 1): involved in, IEP PMID:15821257

Further genes annotated to more specific terms (1):
Pdgfb

GO term: glomerular mesangial cell development
The process whose specific outcome is the progression of a glomerular mesangial cell in the kidney over time, from its formation to the mature structure.
Identifier: GO:0072144
Parent terms: is a epithelial cell development; is a mesangial cell development; part of glomerular mesangial cell differentiation
Child terms with annotated genes: metanephric glomerular mesangial cell development (1)
